axon outgrowth variant WBPhenotype:0001224
Caenorhabditis elegans, WormEnrichr library Phenotypes WormBase 2018

Set type: genes associated with a phenotype

Genes (66):
- sax-5
- sax-3 (Protein sax-3)
- cam-1 (Tyrosine-protein kinase receptor cam-1)
- unc-40 (Netrin receptor unc-40)
- egl-44 (TEA domain-containing protein;Transcription enhancer factor-like protein egl-44)
- sax-9
- sax-2 (MOR2-PAG1_N domain-containing protein;Protein furry C-terminal domain-containing protein)
- tbb-2 (Tubulin beta-2 chain)
- unc-86 (Transcription factor unc-86)
- ccar-1 (DBC1/CARP1 catalytically inactive NUDIX hydrolase domain-containing protein;SAP domain-containing ribonucleoprotein)
- rpm-1 (E3 ubiquitin-protein ligase rpm-1)
- madd-2 (E3 ubiquitin-protein ligase TRIM9)
- egl-46 (Transcription factor egl-46)
- sax-1 (Serine/threonine-protein kinase sax-1)
- rax-4
- enu-3.3 (ENhancer of Uncoordination)
- unc-76 (MitMem_reg domain-containing protein;UNC-76)
- hlh-16 (BHLH domain-containing protein)
- vab-3 (Paired box protein 6 homolog)
- enu-3.5 (ENhancer of Uncoordination)
- unc-20
- unc-6 (Netrin unc-6)
- hlh-3 (Helix-loop-helix protein 3)
- sod-3 (Superoxide dismutase)
- mnm-7
- gex-2 (Cytoplasmic FMR1-interacting protein homolog)
- enu-3.6 (ENhancer of Uncoordination)
- mig-15 (Serine/threonine-protein kinase mig-15)
- enu-3.2 (ENhancer of Uncoordination)
- C08A9.3 (SID1 transmembrane family member 1)
- ceh-17 (Homeobox protein ceh-17)
- sax-6
- sem-4 (Spalt-like protein sem-4)
- rack-1 (Small ribosomal subunit protein RACK1)
- unc-73 (CRAL-TRIO domain-containing protein;DH domain-containing protein;Rho guanine nucleotide exchange factor 26;Triple functional domain protein)
- lin-23 (F-box domain-containing protein;F-box/WD repeat-containing protein lin-23)
- unc-129 (BMP-like protein unc-129)
- unc-5 (Netrin receptor unc-5)
- rax-5
- vab-1 (Ephrin receptor 1)
- wve-1 (WH2 domain-containing protein;Wiskott-Aldrich syndrome protein family member)
- unc-33 (Amidohydrolase-related domain-containing protein;Protein unc-33)
- unc-44 (AO66 ankyrin;Ankyrin-2;Trans-sialidase;UNC-44;ZU5 domain-containing protein)
- ceh-10 (Homeobox protein ceh-10)
- mec-17 (Alpha-tubulin N-acetyltransferase 1;N-acetyltransferase domain-containing protein)
- unc-34 (VASP tetramerization domain-containing protein;VASP_tetra domain-containing protein;WH1 domain-containing protein)
- egl-45 (Eukaryotic translation initiation factor 3 subunit A)
- unc-71 (Disintegrin and metalloproteinase domain-containing protein unc-71)
- unc-51 (Serine/threonine-protein kinase unc-51)
- mig-2 (Ras-related C3 botulinum toxin substrate 1;Signal recognition particle protein)
- ceh-14 (LIM/homeobox protein ceh-14)
- enu-3.1 (ENhancer of Uncoordination)
- unc-116 (Kinesin heavy chain)
- let-60 (Ras protein let-60)
- rax-6
- arf-5 (ADP-ribosylation factor)
- rin-1 (Protein kinase domain-containing protein;Protein sprint;Rab-GAP TBC domain-containing protein;SH2 domain-containing protein;TLDc domain-containing protein;VPS9 domain-containing protein)
- tax-4 (Cyclic nucleotide-gated channel)
- unc-30 (Homeobox domain-containing protein;Homeobox protein unc-30)
- odr-10 (Serpentine receptor class r-10)
- tba-1 (Tubulin alpha chain)
- tbb-1 (Tubulin beta chain)
- gex-3 (Membrane-associated protein gex-3)
- rax-3
- unc-14 (RUN domain-containing protein)
- enu-3.4 (pseudo)
